Organism: Bos taurus
Source: Gene Ontology annotations
Aspect: molecular function
Evidence codes: IEA electronic annotation

Genes annotated directly (1):
- NUDT1 (nudix hydrolase 1): enables, IEA

GO term: dATP diphosphatase activity
Catalysis of the reaction: dATP + H2O = dAMP + H+ + diphosphate.
Identifier: GO:0008828
Synonyms: 2-hydroxy-(d)ATP pyrophosphatase activity; 2-hydroxy-(deoxy)adenosine-triphosphate pyrophosphatase activity; dATP pyrophosphohydrolase activity
Parent terms: is a nucleoside triphosphate diphosphatase activity
